HSF1
Homo sapiens, miEAA, TransmiR Transcription factors precursor

microRNAs (167):
hsa-mir-1-1, hsa-mir-10396a, hsa-mir-103a-1, hsa-mir-103a-2, hsa-mir-106b, hsa-mir-1180, hsa-mir-12119, hsa-mir-12122, hsa-mir-12136, hsa-mir-1224, hsa-mir-1234, hsa-mir-1248, hsa-mir-1268b, hsa-mir-1276, hsa-mir-1278, hsa-mir-1285-1, hsa-mir-1289-1, hsa-mir-1292, hsa-mir-1302-10, hsa-mir-1302-3, hsa-mir-130a, hsa-mir-133a-2, hsa-mir-135b, hsa-mir-139, hsa-mir-1469,
hsa-mir-146a, hsa-mir-150, hsa-mir-1825, hsa-mir-214, hsa-mir-25, hsa-mir-3074, hsa-mir-30c-1, hsa-mir-30e, hsa-mir-3115, hsa-mir-3121, hsa-mir-3132, hsa-mir-3136, hsa-mir-3142, hsa-mir-3146, hsa-mir-3153, hsa-mir-3157, hsa-mir-3165, hsa-mir-3175, hsa-mir-3192, hsa-mir-3194, hsa-mir-3199-2, hsa-mir-320c-1, hsa-mir-320e, hsa-mir-339, hsa-mir-33a,
hsa-mir-3609, hsa-mir-3646, hsa-mir-3648-2, hsa-mir-3652, hsa-mir-3654, hsa-mir-3666, hsa-mir-3675, hsa-mir-3692, hsa-mir-3909, hsa-mir-3913-1, hsa-mir-3913-2, hsa-mir-3925, hsa-mir-3928, hsa-mir-3942, hsa-mir-4256, hsa-mir-4258, hsa-mir-4260, hsa-mir-4263, hsa-mir-4290, hsa-mir-432, hsa-mir-4434, hsa-mir-4439, hsa-mir-4448, hsa-mir-4472-1, hsa-mir-4477a,
hsa-mir-4479, hsa-mir-4485, hsa-mir-4512, hsa-mir-4515, hsa-mir-4521, hsa-mir-4534, hsa-mir-4635, hsa-mir-4638, hsa-mir-4648, hsa-mir-4651, hsa-mir-4653, hsa-mir-4660, hsa-mir-4669, hsa-mir-4676, hsa-mir-4749, hsa-mir-4755, hsa-mir-4762, hsa-mir-4786, hsa-mir-4795, hsa-mir-4804, hsa-mir-499a, hsa-mir-5009, hsa-mir-5093, hsa-mir-5094, hsa-mir-5188,
hsa-mir-548al, hsa-mir-548bb, hsa-mir-548d-1, hsa-mir-548j, hsa-mir-548k, hsa-mir-548o-2, hsa-mir-548u, hsa-mir-551a, hsa-mir-551b, hsa-mir-5591, hsa-mir-568, hsa-mir-5687, hsa-mir-5688, hsa-mir-5692c-2, hsa-mir-5697, hsa-mir-577, hsa-mir-578, hsa-mir-580, hsa-mir-581, hsa-mir-590, hsa-mir-591, hsa-mir-593, hsa-mir-6068, hsa-mir-609, hsa-mir-612,
hsa-mir-6125, hsa-mir-614, hsa-mir-6504, hsa-mir-6505, hsa-mir-6512, hsa-mir-658, hsa-mir-659, hsa-mir-663a, hsa-mir-6732, hsa-mir-6737, hsa-mir-6747, hsa-mir-6754, hsa-mir-6766, hsa-mir-6775, hsa-mir-6776, hsa-mir-6779, hsa-mir-6806, hsa-mir-6812, hsa-mir-6816, hsa-mir-6817, hsa-mir-6818, hsa-mir-6820, hsa-mir-6830, hsa-mir-6831, hsa-mir-6840,
hsa-mir-6843, hsa-mir-6844, hsa-mir-6848, hsa-mir-6849, hsa-mir-6859-3, hsa-mir-6862-1, hsa-mir-6862-2, hsa-mir-6874, hsa-mir-6877, hsa-mir-6889, hsa-mir-760, hsa-mir-7851, hsa-mir-7854, hsa-mir-8075, hsa-mir-8078, hsa-mir-93, hsa-mir-939
